Organism: Homo sapiens
Source: miEAA, miRTarBase mature

microRNAs (7):
hsa-miR-3121-5p hsa-miR-3671 hsa-miR-4762-5p hsa-miR-500a-5p hsa-miR-501-5p hsa-miR-607 hsa-miR-616-3p

microRNA set: FSHB
